Internalization of ErbB1
Homo sapiens, Harmonizome dataset PID Pathways

Link: http://public.ndexbio.org/#/network/3aa9aafa-6194-11e5-8ac5-06603eb7f303
Set type: pathway
Association: protein-pathway associations from curated pathways
Measurement: association by literature curation

Genes (37):
- AMPH (amphiphysin)
- ARHGEF7 (Rho guanine nucleotide exchange factor 7)
- CBL (Cbl proto-oncogene)
- CBLB (Cbl proto-oncogene B)
- CDC42 (cell division cycle 42)
- DNM1 (dynamin 1)
- EGF (epidermal growth factor)
- EGFR (epidermal growth factor receptor)
- EPN1 (epsin 1)
- EPS15 (epidermal growth factor receptor pathway substrate 15)
- GRB2 (growth factor receptor bound protein 2)
- HGS (hepatocyte growth factor-regulated tyrosine kinase substrate)
- HRAS (HRas proto-oncogene, GTPase)
- ITSN1 (intersectin 1)
- LRIG1 (leucine rich repeats and immunoglobulin like domains 1)
- NRAS (NRAS proto-oncogene, GTPase)
- PIK3CA (phosphatidylinositol-4,5-bisphosphate 3-kinase catalytic subunit alpha)
- PIK3CB (phosphatidylinositol-4,5-bisphosphate 3-kinase catalytic subunit beta)
- PIK3CD (phosphatidylinositol-4,5-bisphosphate 3-kinase catalytic subunit delta)
- PIK3R1 (phosphoinositide-3-kinase regulatory subunit 1)
- PIK3R2 (phosphoinositide-3-kinase regulatory subunit 2)
- PIK3R3 (phosphoinositide-3-kinase regulatory subunit 3)
- RAB5A (RAB5A, member RAS oncogene family)
- RAF1 (Raf-1 proto-oncogene, serine/threonine kinase)
- SH3GL2 (SH3 domain containing GRB2 like 2, endophilin A1)
- SH3KBP1 (SH3 domain containing kinase binding protein 1)
- SOS1 (SOS Ras/Rac guanine nucleotide exchange factor 1)
- SPRY2 (sprouty RTK signaling antagonist 2)
- SRC (SRC proto-oncogene, non-receptor tyrosine kinase)
- STAMBP (STAM binding protein)
- SYNJ1 (synaptojanin 1)
- TSG101 (tumor susceptibility 101)
- UBE2D1 (ubiquitin conjugating enzyme E2 D1)
- UBE2D2 (ubiquitin conjugating enzyme E2 D2)
- UBE2D3 (ubiquitin conjugating enzyme E2 D3)
- USP8 (ubiquitin specific peptidase 8)
- ZFYVE28 (zinc finger FYVE-type containing 28)
